Organism: Xenopus laevis
Source: Alliance of Genome Resources disease annotations
Evidence codes: IEA electronic annotation

Associated genes (2):
- cul3.L (cullin 3 L homeolog): implicated via orthology, IEA based on CUL3 (Hsa)
- cul3.S (cullin 3 S homeolog): implicated via orthology, IEA based on CUL3 (Hsa)

Disease: neurodevelopmental disorder with or without autism or seizures
An autosomal dominant intellectual developmental disorder characterized by global developmental delay apparent in infancy, impaired intellectual development, and speech delay. Some patients develop seizures, and may show regression after onset of seizures that has material basis in heterozygous mutation in the CUL3 gene on chromosome 2q36.
Identifier: DOID:0061147
Synonyms: NEDAUS
Parent terms: is a autosomal dominant intellectual developmental disorder; is a syndrome
